Set: gonad development
Species: Homo sapiens
Database: Harmonizome dataset GO Biological Process Annotations 2015
Description: The process whose specific outcome is the progression of the gonad over time, from its formation to the mature structure. The gonad is an animal organ that produces gametes; in some species it also produces hormones. (Gene Ontology, GO_0008406)
Link: http://amigo.geneontology.org/amigo/term/GO:0008406
Set type: biological process

Genes (96):
- AKR1C3 (aldo-keto reductase family 1 member C3)
- ANKRD7 (ankyrin repeat domain 7)
- ARID5B (AT-rich interaction domain 5B)
- ASPM (assembly factor for spindle microtubules)
- BASP1 (brain abundant membrane attached signal protein 1)
- BCL2 (BCL2 apoptosis regulator)
- BCL2L1 (BCL2 like 1)
- BCL2L11 (BCL2 like 11)
- BIK (BCL2 interacting killer)
- BOK (BCL2 family apoptosis regulator BOK)
- BRCA2 (BRCA2 DNA repair associated)
- CCDC182 (coiled-coil domain containing 182)
- COL9A3 (collagen type IX alpha 3 chain)
- CSDE1 (cold shock domain containing E1)
- CTNNA1 (catenin alpha 1)
- DNAAF11 (dynein axonemal assembly factor 11)
- EIF2S2 (eukaryotic translation initiation factor 2 subunit beta)
- ERCC1 (ERCC excision repair 1, endonuclease non-catalytic subunit)
- ESR1 (estrogen receptor 1)
- FANCA (FA complementation group A)
- FGF8 (fibroblast growth factor 8)
- FGF9 (fibroblast growth factor 9)
- FSHR (follicle stimulating hormone receptor)
- FST (follistatin)
- FSTL3 (follistatin like 3)
- GATA1 (GATA binding protein 1)
- GATA3 (GATA binding protein 3)
- GATA4 (GATA binding protein 4)
- GATA6 (GATA binding protein 6)
- HMGB2 (high mobility group box 2)
- HMGCS1 (3-hydroxy-3-methylglutaryl-CoA synthase 1)
- HOXA10 (homeobox A10)
- HOXA11 (homeobox A11)
- HOXA9 (homeobox A9)
- IDH1 (isocitrate dehydrogenase (NADP(+)) 1)
- INHA (inhibin subunit alpha)
- INHBA (inhibin subunit beta A)
- INSL3 (insulin like 3)
- INSL6 (insulin like 6)
- IRX5 (iroquois homeobox 5)
- KIT (KIT proto-oncogene, receptor tyrosine kinase)
- KITLG (KIT ligand)
- KLHL10 (kelch like family member 10)
- LHB (luteinizing hormone subunit beta)
- LHCGR (luteinizing hormone/choriogonadotropin receptor)
- LHX8 (LIM homeobox 8)
- LHX9 (LIM homeobox 9)
- MAMLD1 (mastermind like domain containing 1)
- MAS1 (MAS1 proto-oncogene, G protein-coupled receptor)
- MEA1 (male-enhanced antigen 1)
- MKKS (MKKS centrosomal shuttling protein)
- MMP14 (matrix metallopeptidase 14)
- MSH2 (mutS homolog 2)
- NANOG (Nanog homeobox)
- NCOA1 (nuclear receptor coactivator 1)
- NCOA4 (nuclear receptor coactivator 4)
- NKX3-1 (NK3 homeobox 1)
- NR0B1 (nuclear receptor subfamily 0 group B member 1)
- NR5A1 (nuclear receptor subfamily 5 group A member 1)
- NUPR1 (nuclear protein 1, transcriptional regulator)
- OSR1 (odd-skipped related transcription factor 1)
- PATZ1 (POZ/BTB and AT hook containing zinc finger 1)
- PITX2 (paired like homeodomain 2)
- PRDX4 (peroxiredoxin 4)
- PRKACG (protein kinase cAMP-activated catalytic subunit gamma)
- RBMY1B (RNA binding motif protein Y-linked family 1 member B)
- RBP4 (retinol binding protein 4)
- RDH10 (retinol dehydrogenase 10)
- REN (renin)
- RNF38 (ring finger protein 38)
- RRM1 (ribonucleotide reductase catalytic subunit M1)
- RXFP2 (relaxin family peptide receptor 2)
- SALL1 (spalt like transcription factor 1)
- SFRP1 (secreted frizzled related protein 1)
- SFRP2 (secreted frizzled related protein 2)
- SIX4 (SIX homeobox 4)
- SOX15 (SRY-box transcription factor 15)
- SOX8 (SRY-box transcription factor 8)
- SOX9 (SRY-box transcription factor 9)
- SRD5A2 (steroid 5 alpha-reductase 2)
- STAR (steroidogenic acute regulatory protein)
- TESC (tescalcin)
- TEX11 (testis expressed 11)
- TFAP2C (transcription factor AP-2 gamma)
- TGFBR1 (transforming growth factor beta receptor 1)
- TIPARP (TCDD inducible poly(ADP-ribose) polymerase)
- TLR3 (toll like receptor 3)
- TLR5 (toll like receptor 5)
- TNFSF10 (TNF superfamily member 10)
- UTF1 (undifferentiated embryonic cell transcription factor 1)
- WNT2B (Wnt family member 2B)
- WNT4 (Wnt family member 4)
- WNT5A (Wnt family member 5A)
- WT1 (WT1 transcription factor)
- YBX3 (Y-box binding protein 3)
- ZFP42 (ZFP42 zinc finger protein)
